abnormal b-2 b cell morphology
Mus musculus (genes given as human orthologs), Harmonizome dataset MPO Gene-Phenotype Associations

any structural anomaly of a conventional B cell subject to antigenic stimulation and dependent on T cell help and with a distinct surface marker expression pattern from B-1 B cells (Mammalian Phenotype Ontology, MP_0008166)

Link: http://www.informatics.jax.org/searches/Phat.cgi?id=MP:0008166
Set type: phenotype
Association: gene-phenotype associations from phenotyping studies of knockout mice
Measurement: association by various assays depending on phenotype

Genes (16):
- ARID3A (AT-rich interaction domain 3A)
- ATP11C (ATPase phospholipid transporting 11C (ATP11C blood group))
- BCL2L11 (BCL2 like 11)
- CD72 (CD72 molecule)
- FNIP1 (folliculin interacting protein 1)
- MIR150 (microRNA 150)
- NFKB2 (nuclear factor kappa B subunit 2)
- NFKBIA (NFKB inhibitor alpha)
- PAX5 (paired box 5)
- PFDN1 (prefoldin subunit 1)
- PIK3CD (phosphatidylinositol-4,5-bisphosphate 3-kinase catalytic subunit delta)
- PLCG2 (phospholipase C gamma 2)
- PTPRJ (protein tyrosine phosphatase receptor type J)
- SPPL2A (signal peptide peptidase like 2A)
- TLR8 (toll like receptor 8)
- TNFRSF13C (TNF receptor superfamily member 13C)
